Organism: Homo sapiens
Source: miEAA, TransmiR Transcription factors precursor

microRNAs (439):
hsa-let-7i hsa-mir-101-1 hsa-mir-10393 hsa-mir-10394 hsa-mir-10395 hsa-mir-10397 hsa-mir-10399 hsa-mir-103a-1 hsa-mir-106b hsa-mir-107 hsa-mir-1178 hsa-mir-1180 hsa-mir-1181 hsa-mir-1183 hsa-mir-12119 hsa-mir-12127 hsa-mir-12130 hsa-mir-12132 hsa-mir-12133 hsa-mir-12136 hsa-mir-1225 hsa-mir-1227 hsa-mir-1228 hsa-mir-1236 hsa-mir-1244-1
hsa-mir-1248 hsa-mir-1255a hsa-mir-1255b-2 hsa-mir-1256 hsa-mir-1262 hsa-mir-1271 hsa-mir-1277 hsa-mir-1278 hsa-mir-128-1 hsa-mir-1281 hsa-mir-1285-1 hsa-mir-1285-2 hsa-mir-1288 hsa-mir-1289-1 hsa-mir-1290 hsa-mir-1291 hsa-mir-1293 hsa-mir-1302-4 hsa-mir-1304 hsa-mir-1306 hsa-mir-1307 hsa-mir-1322 hsa-mir-1343 hsa-mir-140 hsa-mir-142
hsa-mir-1469 hsa-mir-146b hsa-mir-148b hsa-mir-1537 hsa-mir-1538 hsa-mir-15a hsa-mir-15b hsa-mir-16-1 hsa-mir-16-2 hsa-mir-181a-2 hsa-mir-181b-2 hsa-mir-1843 hsa-mir-186 hsa-mir-188 hsa-mir-1908 hsa-mir-191 hsa-mir-1914 hsa-mir-1915 hsa-mir-195 hsa-mir-21 hsa-mir-2110 hsa-mir-219a-1 hsa-mir-224 hsa-mir-2277 hsa-mir-2278
hsa-mir-23b hsa-mir-24-1 hsa-mir-2467 hsa-mir-25 hsa-mir-27b hsa-mir-2909 hsa-mir-296 hsa-mir-298 hsa-mir-3064 hsa-mir-30b hsa-mir-30c-1 hsa-mir-30d hsa-mir-30e hsa-mir-3115 hsa-mir-3116-1 hsa-mir-3120 hsa-mir-3121 hsa-mir-3122 hsa-mir-3124 hsa-mir-3127 hsa-mir-3130-2 hsa-mir-3136 hsa-mir-3138 hsa-mir-3140 hsa-mir-3143
hsa-mir-3146 hsa-mir-3150a hsa-mir-3153 hsa-mir-3157 hsa-mir-3162 hsa-mir-3163 hsa-mir-3173 hsa-mir-3175 hsa-mir-3177 hsa-mir-3180-1 hsa-mir-3180-2 hsa-mir-3180-3 hsa-mir-3180-4 hsa-mir-3180-5 hsa-mir-3184 hsa-mir-3185 hsa-mir-3188 hsa-mir-3189 hsa-mir-3193 hsa-mir-3198-2 hsa-mir-3199-2 hsa-mir-320a hsa-mir-320b-2 hsa-mir-33a hsa-mir-3605
hsa-mir-3610 hsa-mir-3611 hsa-mir-3613 hsa-mir-3614 hsa-mir-3618 hsa-mir-362 hsa-mir-3620 hsa-mir-3650 hsa-mir-3651 hsa-mir-3652 hsa-mir-3654 hsa-mir-3655 hsa-mir-3661 hsa-mir-3662 hsa-mir-3671 hsa-mir-3677 hsa-mir-3684 hsa-mir-378d-2 hsa-mir-378j hsa-mir-3912 hsa-mir-3913-1 hsa-mir-3913-2 hsa-mir-3928 hsa-mir-423 hsa-mir-425
hsa-mir-4258 hsa-mir-4263 hsa-mir-4292 hsa-mir-4295 hsa-mir-4312 hsa-mir-4315-1 hsa-mir-4315-2 hsa-mir-4422 hsa-mir-4427 hsa-mir-4434 hsa-mir-4440 hsa-mir-4441 hsa-mir-4442 hsa-mir-4444-1 hsa-mir-4448 hsa-mir-4453 hsa-mir-4458 hsa-mir-4470 hsa-mir-4473 hsa-mir-4474 hsa-mir-4479 hsa-mir-4482 hsa-mir-4485 hsa-mir-4503 hsa-mir-4504
hsa-mir-4508 hsa-mir-4511 hsa-mir-4512 hsa-mir-4519 hsa-mir-452 hsa-mir-4520-2 hsa-mir-4522 hsa-mir-4523 hsa-mir-4534 hsa-mir-4633 hsa-mir-4638 hsa-mir-4642 hsa-mir-4646 hsa-mir-4651 hsa-mir-4655 hsa-mir-4657 hsa-mir-4658 hsa-mir-4659a hsa-mir-4660 hsa-mir-4666a hsa-mir-4667 hsa-mir-4673 hsa-mir-4674 hsa-mir-4677 hsa-mir-4678
hsa-mir-4680 hsa-mir-4685 hsa-mir-4690 hsa-mir-4691 hsa-mir-4695 hsa-mir-4706 hsa-mir-4707 hsa-mir-4709 hsa-mir-4712 hsa-mir-4714 hsa-mir-4721 hsa-mir-4727 hsa-mir-4728 hsa-mir-4730 hsa-mir-4731 hsa-mir-4733 hsa-mir-4738 hsa-mir-4741 hsa-mir-4742 hsa-mir-4745 hsa-mir-4750 hsa-mir-4751 hsa-mir-4753 hsa-mir-4754 hsa-mir-4755
hsa-mir-4757 hsa-mir-4765 hsa-mir-4766 hsa-mir-4771-2 hsa-mir-4779 hsa-mir-4781 hsa-mir-4782 hsa-mir-4793 hsa-mir-4795 hsa-mir-4797 hsa-mir-4804 hsa-mir-484 hsa-mir-497 hsa-mir-499a hsa-mir-5001 hsa-mir-5004 hsa-mir-5009 hsa-mir-500a hsa-mir-500b hsa-mir-501 hsa-mir-5010 hsa-mir-502 hsa-mir-5047 hsa-mir-505 hsa-mir-5087
hsa-mir-5088 hsa-mir-5094 hsa-mir-5188 hsa-mir-532 hsa-mir-544b hsa-mir-548al hsa-mir-548am hsa-mir-548at hsa-mir-548aw hsa-mir-548d-1 hsa-mir-548e hsa-mir-548l hsa-mir-548o-2 hsa-mir-548u hsa-mir-550a-1 hsa-mir-553 hsa-mir-554 hsa-mir-555 hsa-mir-558 hsa-mir-5581 hsa-mir-5582 hsa-mir-5584 hsa-mir-567 hsa-mir-5692c-2 hsa-mir-5695
hsa-mir-5696 hsa-mir-5697 hsa-mir-5787 hsa-mir-579 hsa-mir-580 hsa-mir-581 hsa-mir-582 hsa-mir-586 hsa-mir-589 hsa-mir-591 hsa-mir-593 hsa-mir-6075 hsa-mir-6077 hsa-mir-6079 hsa-mir-6081 hsa-mir-611 hsa-mir-612 hsa-mir-6125 hsa-mir-613 hsa-mir-6132 hsa-mir-6133 hsa-mir-616 hsa-mir-623 hsa-mir-624 hsa-mir-626
hsa-mir-627 hsa-mir-628 hsa-mir-629 hsa-mir-630 hsa-mir-632 hsa-mir-636 hsa-mir-639 hsa-mir-640 hsa-mir-642a hsa-mir-643 hsa-mir-644a hsa-mir-647 hsa-mir-6501 hsa-mir-6505 hsa-mir-6506 hsa-mir-6508 hsa-mir-6511a-1 hsa-mir-6511b-1 hsa-mir-6514 hsa-mir-6515 hsa-mir-6516 hsa-mir-6529 hsa-mir-658 hsa-mir-659 hsa-mir-660
hsa-mir-664a hsa-mir-664b hsa-mir-6721 hsa-mir-6728 hsa-mir-6733 hsa-mir-6735 hsa-mir-6736 hsa-mir-6737 hsa-mir-6739 hsa-mir-6740 hsa-mir-6741 hsa-mir-6743 hsa-mir-6747 hsa-mir-6748 hsa-mir-6751 hsa-mir-6753 hsa-mir-6755 hsa-mir-6757 hsa-mir-6758 hsa-mir-6759 hsa-mir-6769b hsa-mir-6770-1 hsa-mir-6770-3 hsa-mir-6773 hsa-mir-6776
hsa-mir-6780a hsa-mir-6780b hsa-mir-6781 hsa-mir-6783 hsa-mir-6785 hsa-mir-6786 hsa-mir-6789 hsa-mir-6790 hsa-mir-6796 hsa-mir-6797 hsa-mir-6798 hsa-mir-6799 hsa-mir-6800 hsa-mir-6801 hsa-mir-6802 hsa-mir-6803 hsa-mir-6804 hsa-mir-6805 hsa-mir-6806 hsa-mir-6807 hsa-mir-6810 hsa-mir-6812 hsa-mir-6817 hsa-mir-6820 hsa-mir-6823
hsa-mir-6826 hsa-mir-6831 hsa-mir-6832 hsa-mir-6833 hsa-mir-6834 hsa-mir-6835 hsa-mir-6837 hsa-mir-6839 hsa-mir-6840 hsa-mir-6843 hsa-mir-6844 hsa-mir-6847 hsa-mir-6848 hsa-mir-6850 hsa-mir-6851 hsa-mir-6852 hsa-mir-6853 hsa-mir-6854 hsa-mir-6855 hsa-mir-6856 hsa-mir-6857 hsa-mir-6861 hsa-mir-6862-1 hsa-mir-6862-2 hsa-mir-6866
hsa-mir-6868 hsa-mir-6870 hsa-mir-6873 hsa-mir-6877 hsa-mir-6878 hsa-mir-6883 hsa-mir-6885 hsa-mir-6886 hsa-mir-6889 hsa-mir-6890 hsa-mir-6894 hsa-mir-6895 hsa-mir-7-1 hsa-mir-7108 hsa-mir-7109 hsa-mir-7111 hsa-mir-7113 hsa-mir-760 hsa-mir-761 hsa-mir-762 hsa-mir-766 hsa-mir-7703 hsa-mir-7705 hsa-mir-7706 hsa-mir-7851
hsa-mir-7856 hsa-mir-8055 hsa-mir-8066 hsa-mir-8075 hsa-mir-8089 hsa-mir-877 hsa-mir-922 hsa-mir-93 hsa-mir-935 hsa-mir-940 hsa-mir-942 hsa-mir-95 hsa-mir-9718 hsa-mir-9898

microRNA set: NELFE
